Disease: maturity-onset diabetes of the young type 2
Species: Rattus norvegicus
Database: Rat Genome Database disease ontology annotations
Description: A maturity-onset diabetes of the young that has material basis in heterozygous mutation in the GCK gene on chromosome 7p13.
Identifier: DOID:0111100
Synonyms: maturity-onset diabetes of the young, type II; MODY2; MODY, Glucokinase-Related; MODY, type 2; MODY, type II
Parent terms: is a maturity-onset diabetes of the young
Evidence codes: ISO sequence orthology; ISS sequence or structural similarity

Genes annotated directly (3):
- Gck (glucokinase): ISO from OMIM; ISO from ClinVar PMID:10426385; ISO from CTD PMID:21115832; 2 more
- Hnf4a (hepatocyte nuclear factor 4, alpha): ISO from ClinVar
- Ucp2 (uncoupling protein 2): ISO from ClinVar
